Organism: Mus musculus
Source: CellMarker 2.0
Tissue: Esophagus
Condition: Esophageal Adenocarcinoma

Marker genes (5):
- Krt13 (keratin 13): experiment (PMID 33882290)
- Krt14 (keratin 14): experiment (PMID 33882290)
- Krt4 (keratin 4): experiment (PMID 33882290)
- Krt5 (keratin 5): experiment (PMID 33882290)
- Trp63 (transformation related protein 63): experiment (PMID 33882290)

Cell type: Squamous cell, Esophagus, Esophageal Adenocarcinoma
Papers: Reactivation of the Hedgehog pathway in esophageal progenitors turns on an embryonic-like program to initiate columnar metaplasia. Cell stem cell 2021 (PMID 33882290)
